# PD148112

Organism: Homo sapiens
Source: Probes & Drugs

Targets (15):
- ALDH1A1 (aldehyde dehydrogenase 1 family member A1): biochemical pActivity 4.55
- BLM (BLM RecQ like helicase): biochemical pActivity 5.0
- DNMT1 (DNA methyltransferase 1): biochemical pActivity 5.28
- DYRK1A (dual specificity tyrosine phosphorylation regulated kinase 1A): biochemical pActivity 4.57
- FBXO3 (F-box protein 3): biochemical pActivity 5.65
- GAA (alpha glucosidase): biochemical pActivity 4.4
- HPGD (15-hydroxyprostaglandin dehydrogenase): biochemical pActivity 4.5
- KDM4E (lysine demethylase 4E): biochemical pActivity 5.05
- KMT2A (lysine methyltransferase 2A): biochemical pActivity 4.75
- L3MBTL1 (L3MBTL histone methyl-lysine binding protein 1): biochemical pActivity 4.75
- MAPT (microtubule associated protein tau): biochemical pActivity 4.58
- MEN1 (menin 1): biochemical pActivity 4.75
- PLEC (plectin): biochemical pActivity 5.68
- SKA: biochemical pActivity 5.43
- THRB (thyroid hormone receptor beta): biochemical pActivity 4.65
